# dolichyl pyrophosphate Man9GlcNAc2 alpha-1,3-glucosyltransferase activity

Organism: Saccharomyces cerevisiae S288C
Source: Gene Ontology annotations
Aspect: molecular function
Evidence codes: EXP inferred from experiment; IBA biological aspect of ancestor; IDA direct assay; IEA electronic annotation; IMP mutant phenotype; RCA reviewed computational analysis

Catalysis of the addition of the first glucose residue to the lipid-linked oligosaccharide precursor for N-linked glycosylation; the transfer of glucose from dolichyl phosphate glucose (Dol-P-Glc) on to the lipid-linked oligosaccharide Man(9)GlcNAc(2)-PP-Dol.

Genes annotated directly (1):
- ALG6 (dolichyl-P-Glc:Man(9)GlcNAc(2)-PP-dolichol alpha-1,3-glucosyltransferase): enables, IMP PMID:10336995; IDA PMID:32103179; EXP PMID:8877369; IEA; 2 more

Identifier: GO:0042281
Synonyms: dolichyl-P-Glc:Man9GlcNAc2-PP-dolichyl glucosyltransferase activity
Parent terms: is a dolichyl-phosphate-glucose-glycolipid alpha-glucosyltransferase activity
